positive regulation of lymphocyte migration
Homo sapiens, miEAA, miRPathDB GO Biological process mature

microRNAs (1):
hsa-miR-146a-5p
